Gene list: PMC6964678 F2
Species: Homo sapiens
Database: Enrichr library PFOCR Pathways 2023
Study: PMC6964678
Set type: genes read from a pathway figure of a published paper
Resource: https://pfocr.wikipathways.org/

Genes (10):
- ACLY (ATP citrate lyase)
- ACSS2 (acyl-CoA synthetase short chain family member 2)
- CD36 (CD36 molecule (CD36 blood group))
- FADS2 (fatty acid desaturase 2)
- FAS (Fas cell surface death receptor)
- FASN (fatty acid synthase)
- GLS2 (glutaminase 2)
- IDH1 (isocitrate dehydrogenase (NADP(+)) 1)
- IDH2 (isocitrate dehydrogenase (NADP(+)) 2)
- SCD (stearoyl-CoA desaturase)
